Gene list: MP_SMALL_PHARYNGEAL_ARCH
Species: Mus musculus
Database: MSigDB 2026.2.Mm, Mammalian Phenotype Ontology
Description: reduced size of one or more of the branchial arches
Exact source: MP:0006346

Members (44):
Adam10 Akap13 Aldh1a2 Aph1a Arid3b Baz1b Cdh5 Csnk2a1 Ctnnb1 Edn1 Ednra Efnb2 Fgfr1 Foxo1 Gata3 Gng5 Gtf2i Gtf2ird1 Hand2 Hif1a Hoxa1 Itgav Itgb1 Kcnh2 Kif3a
Lemd2 Mapk7 Mecom Med23 Mycn Notch1 Otulin Ovol2 Ptch1 Rere Ripply3 Setd2 Stk11 Tbx1 Tcof1 Tdg Ubr5 Uhrf1 Vegfa
